Organism: Rattus norvegicus
Source: Rat Genome Database disease ontology annotations
Evidence codes: ISO sequence orthology; ISS sequence or structural similarity

Genes annotated directly (2):
- Zfhx4 (zinc finger homeobox 4): ISO from ClinVar PMID:25741868
- Pcdh15 (protocadherin related 15): ISO from CTD; ISO from OMIM; ISO from ClinVar PMID:11398101; 1 more

Disease: Usher syndrome type 1F
An Usher syndrome type 1 that has material basis in caused by homozygous or compound heterozygous mutation in the PCDH15 gene on chromosome 10q.
Identifier: DOID:0110832
Synonyms: USH1F; Usher syndrome type IF
Parent terms: is a Usher syndrome type 1
Child terms with annotated genes: Usher Syndrome, Type ID/F (1)
